# glycine-gated chloride channel complex

Organism: Homo sapiens
Source: Harmonizome dataset COMPARTMENTS Text-mining Protein Localization Evidence Scores
Set type: cellular component
Association: protein-cellular component associations from automated text-mining of biomedical literature
Measurement: association by text-mining

A protein complex that forms a transmembrane channel through which chloride ions may pass in response to glycine binding to the channel complex or one of its constituent parts. (Gene Ontology, GO_0016935)

Genes (11):
GLRA3, GLRA1, GPR135, LEO1, TNF, PTAFR, HTR3A, CAMK2G, FGF1, VEGFA, CCL2
